# lung small cell carcinoma

Organism: Mus musculus
Source: Rat Genome Database disease ontology annotations
Evidence codes: IMP mutant phenotype; ISO sequence orthology

A lung carcinoma that has material basis in primitive-appearing cells that are smaller than normal cells and is located in the lung.

Genes annotated directly (89):
- Acvr1b (activin A receptor, type 1B): ISO PMID:33880365
- Adcy1 (adenylate cyclase 1): ISO from CTD PMID:22941189
- Apoa1 (apolipoprotein A-I): treatment, ISO PMID:26996551
- Apoc3 (apolipoprotein C-III): treatment, ISO PMID:26996551
- Ascl1 (achaete-scute family bHLH transcription factor 1): ISO from CTD PMID:26253517
- Atm (ataxia telangiectasia mutated): susceptibility, ISO PMID:28642860
- Atrx (ATRX, chromatin remodeler): disease progression, ISO PMID:29748005; ISO PMID:31374064
- Avp (arginine vasopressin): ISO from CTD PMID:2832203
- Axin2 (axin 2): disease progression, ISO PMID:30346805
- B2m (beta-2 microglobulin): ISO from ClinVar PMID:26619011
- Bcl2 (B cell leukemia/lymphoma 2): susceptibility, ISO PMID:26311051
- Bclaf1 (BCL2-associated transcription factor 1): ISO from CTD PMID:22941189
- Ccnd1 (cyclin D1): disease progression, ISO PMID:29739297
- Cdkn1b (cyclin dependent kinase inhibitor 1B): ISO PMID:9500468
- Cdyl (chromodomain protein, Y chromosome-like): ISO from CTD PMID:22941189
- Chek2 (checkpoint kinase 2): ISO from ClinVar
- Chrna3 (cholinergic receptor, nicotinic, alpha polypeptide 3): ISO PMID:20124469 | susceptibility, ISO PMID:22280835
- Chrna5 (cholinergic receptor, nicotinic, alpha polypeptide 5): ISO PMID:20124469
- Chrna9 (cholinergic receptor, nicotinic, alpha polypeptide 9): susceptibility, ISO PMID:22280835
- Chrnb4 (cholinergic receptor, nicotinic, beta polypeptide 4): ISO PMID:20124469
- Ckb (creatine kinase, brain): ISO from CTD PMID:2828370
- Cntnap2 (contactin associated protein-like 2): ISO from CTD PMID:22941189
- Col22a1 (collagen, type XXII, alpha 1): ISO from CTD PMID:22941189
- Col4a2 (collagen, type IV, alpha 2): ISO from CTD PMID:22941189
- Crebbp (CREB binding protein): ISO from CTD PMID:22941188
- Csf1r (colony stimulating factor 1 receptor): exacerbates, ISO PMID:1390197
- Csf3 (colony stimulating factor 3 (granulocyte)): ISO from CTD PMID:9093707
- Cyp24a1 (cytochrome P450, family 24, subfamily a, polypeptide 1): susceptibility, ISO PMID:31264381
- Dip2c (disco interacting protein 2 homolog C): ISO from CTD PMID:22941189
- Dnmt3b (DNA methyltransferase 3B): susceptibility, ISO PMID:15528220
- E2f1 (E2F transcription factor 1): ISO PMID:11313916 | disease progression, ISO PMID:24755270 | treatment, ISO PMID:23792570
- Eef2 (eukaryotic translation elongation factor 2): ISO PMID:24589652
- Egfr (epidermal growth factor receptor): ISO from CTD PMID:20837450
- Elavl2 (ELAV like RNA binding protein 2): ISO from CTD PMID:22941189
- Ep300 (E1A binding protein p300): ISO from CTD PMID:22941188
- Epha7 (Eph receptor A7): ISO from CTD PMID:22941188
- Fat1 (FAT atypical cadherin 1): ISO PMID:31199602
- Fgfr1 (fibroblast growth factor receptor 1): ISO from CTD PMID:22941188
- Foxa1 (forkhead box A1): disease progression, ISO PMID:22383183
- Grik3 (glutamate receptor, ionotropic, kainate 3): ISO from CTD PMID:22941189
- Grm8 (glutamate receptor, metabotropic 8): ISO from CTD PMID:22941189
- Grp (gastrin releasing peptide): disease progression, ISO PMID:30146822
- Hbb-b1 (hemoglobin, beta adult major chain): disease progression, ISO PMID:36106347
- Hspa1b (heat shock protein family A (Hsp70) member 1B): disease progression, ISO PMID:22468780
- Id2 (inhibitor of DNA binding 2): ISO from CTD PMID:23582323
- Insm1 (insulinoma-associated 1): ISO from CTD PMID:23582323
- Itgb1 (integrin beta 1 (fibronectin receptor beta)): disease progression, ISO PMID:21063403 | treatment, ISO PMID:12168902
- Kdm6a (lysine (K)-specific demethylase 6A): ISO PMID:31199602
- Khsrp (KH-type splicing regulatory protein): ISO from CTD PMID:22941189
- Kif21a (kinesin family member 21A): ISO from CTD PMID:22941189
- Kit (Kit proto-oncogene receptor tyrosine kinase): ISO from CTD PMID:15499612
- Kmt2a (lysine (K)-specific methyltransferase 2A): ISO from CTD PMID:22941188
- Kmt2d (lysine (K)-specific methyltransferase 2D): ISO PMID:28007623; ISO PMID:29627316; ISO PMID:29748005 | disease progression, ISO PMID:27873319
- Lama3 (laminin, alpha 3): ISO PMID:12855645
- Lamb3 (laminin, beta 3): ISO PMID:12855645
- Lamc2 (laminin, gamma 2): ISO PMID:12855645
- Lyrm9 (LYR motif containing 9): ISO from CTD PMID:22941189
- Max (Max protein): ISO PMID:24362264
- Mthfr (methylenetetrahydrofolate reductase): severity, ISO PMID:17533396
- Mtor (mechanistic target of rapamycin kinase): disease progression, ISO PMID:28280736
- Myc (Myc proto-oncogene, bHLH transcription factor): disease progression, IMP PMID:28089889
- Mycl (Mycl proto-oncogene, bHLH transcription factor): ISO from CTD PMID:22941189
- Ndrg1 (N-myc downstream regulated gene 1): ISO from CTD PMID:15341671
- Pbrm1 (polybromo 1): disease progression, ISO PMID:29748005
- Pik3ca (phosphatidylinositol-4,5-bisphosphate 3-kinase catalytic subunit alpha): ISO from ClinVar PMID:15016963
- Pik3r1 (phosphoinositide-3-kinase regulatory subunit 1): disease progression, ISO PMID:28280736
- Plscr4 (phospholipid scramblase 4): ISO from CTD PMID:22941189
- Pten (phosphatase and tensin homolog): ISO from CTD PMID:22941188
- Ptk2 (PTK2 protein tyrosine kinase 2): ISO PMID:20802517 | disease progression, ISO PMID:21800286
- Rad52 (RAD52 homolog, DNA repair protein): susceptibility, ISO PMID:26629180 | treatment, ISO PMID:27531263
- Rarb (retinoic acid receptor, beta): ISO PMID:29851970
- Rassf8 (Ras association (RalGDS/AF-6) domain family (N-terminal) member 8): ISO from CTD PMID:22941189
- Rb1 (RB transcriptional corepressor 1): ISO from ClinVar PMID:10486322; ISO from CTD PMID:22941188
- Rictor (RPTOR independent companion of MTOR, complex 2): severity, ISO PMID:27863413; ISO PMID:31454632
- Rims2 (regulating synaptic membrane exocytosis 2): ISO from CTD PMID:22941189
- Runx1t1 (RUNX1 translocation partner 1): ISO from CTD PMID:22941189
- Satb2 (special AT-rich sequence binding protein 2): ISO from CTD PMID:22941189
- Skp2 (S-phase kinase-associated protein 2): ISO PMID:12107105
- Slit2 (slit guidance ligand 2): ISO from CTD PMID:22941188
- Smarca4 (SWI/SNF related, matrix associated, actin dependent regulator of chromatin, subfamily a, member 4): ISO from CTD PMID:26343384
- Sox2 (SRY (sex determining region Y)-box 2): ISO from CTD PMID:22941189
- Tmem132d (transmembrane protein 132D): ISO from CTD PMID:22941189
- Trp53 (transformation related protein 53): ISO from CTD PMID:22941188
- Trp73 (transformation related protein 73): ISO PMID:26168399
- Trpa1 (transient receptor potential cation channel, subfamily A, member 1): ISO PMID:23219522
- Ttr (transthyretin): ISO PMID:26943652
- Ubxn11 (UBX domain protein 11): ISO from ClinVar
- Xpo5 (exportin 5): severity, ISO PMID:24648983
- Zdbf2 (zinc finger, DBF-type containing 2): ISO from CTD PMID:22941189

Identifier: DOID:5409
Synonyms: oat cell carcinoma of lung; oat cell lung cancer; small cell cancer of the lung; small cell carcinoma of lung; small cell lung cancer; small cell neuroendocrine carcinoma
Parent terms: is a small cell carcinoma; is a neuroendocrine carcinoma; is a bronchus carcinoma; is a lung carcinoma
Child terms with annotated genes: lung oat cell carcinoma (1)
